E(spl)m3-HLH (Enhancer of split m3, helix-loop-helix)
Drosophila melanogaster, TFLink, small- and large-scale evidence

Targets (37):
Asator Boot CG11357 CG1792 CG32243 CG5611 CG5757 CG8320 CHMP2B Chro CIA30 Drat eIF2Bbeta erm gw HmgZ Hrd3 mRpL23 Mtl Pex11 PlexA plexA-RB PTPMT1 px px-RC
RluA-1 Rme-8 Rme-8-RA RpS3A Rtnl1 Rtnl1-RD Sox102F sp3 Ssl1 Tcs5 Ugalt zf30C
